motile cilium assembly
Homo sapiens, Gene Ontology annotations

The aggregation, arrangement and bonding together of a set of components to form a motile cilium.

Identifier: GO:0044458
Parent terms: is a cilium assembly
Child terms with annotated genes: sperm flagellum assembly (51)
Aspect: biological process
Evidence codes: IBA biological aspect of ancestor; IEA electronic annotation; IMP mutant phenotype; ISS sequence or structural similarity; TAS traceable author statement

Genes annotated directly (16):
- E2F4 (E2F transcription factor 4): involved in, ISS
- ZMYND10 (zinc finger MYND-type containing 10): involved in, IMP PMID:23891469; IMP PMID:23891471; IBA
- SPAG17 (sperm associated antigen 17): involved in, ISS; IEA
- CCDC40 (coiled-coil domain 40 molecular ruler complex subunit): acts upstream of or within, IMP PMID:23255504
- BBS5 (Bardet-Biedl syndrome 5): involved in, ISS
- DNAAF1 (dynein axonemal assembly factor 1): involved in, IMP PMID:19944405
- SPATA6 (spermatogenesis associated 6): involved in, ISS; IBA; IEA
- DNAAF11 (dynein axonemal assembly factor 11): involved in, IMP PMID:23122589
- ENKD1 (enkurin domain containing 1): involved in, ISS; IEA
- DMD (dystrophin): involved in, TAS PMID:22105192
- FOXJ1 (forkhead box J1): involved in, IEA
- DNAAF3 (dynein axonemal assembly factor 3): involved in, IMP PMID:22387996; IBA
- CEP128 (centrosomal protein 128): acts upstream of or within, IMP PMID:35296684
- CCDC39 (coiled-coil domain 39 molecular ruler complex subunit): acts upstream of or within, IMP PMID:23255504
- BBOF1 (basal body orientation factor 1): involved in, ISS
- MCIDAS (multiciliate differentiation and DNA synthesis associated cell cycle protein): involved in, IMP PMID:25048963; ISS; IBA

Genes annotated directly: involved in, IBA (4):
DYNLL1, AHI1, CFAP221, RSPH9

Further genes annotated to more specific terms (49):
- TBC1D21 (TBC1 domain family member 21)
- KLC3 (kinesin light chain 3)
- CFAP157 (cilia and flagella associated protein 157)
- CFAP54 (cilia and flagella associated protein 54)
- DZIP1 (DAZ interacting zinc finger protein 1)
- RSPH6A (radial spoke head 6 homolog A)
- CFAP47 (cilia and flagella associated protein 47)
- CFAP43 (cilia and flagella associated protein 43)
- MEIG1 (meiosis/spermiogenesis associated 1)
- PFN4 (profilin family member 4)
- TTLL5 (tubulin tyrosine ligase like 5)
- DRC7 (dynein regulatory complex subunit 7)
- CFAP58 (cilia and flagella associated protein 58)
- DRC9 (dynein regulatory complex subunit 9)
- TPGS1 (tubulin polyglutamylase complex subunit 1)
- ZMYND12 (zinc finger MYND-type containing 12)
- CFAP97D1 (CFAP97 domain containing 1)
- CFAP61 (cilia and flagella associated protein 61)
- CFAP65 (cilia and flagella associated protein 65)
- ARMC2 (armadillo repeat containing 2)
- DNAH1 (dynein axonemal heavy chain 1)
- DNAH3 (dynein axonemal heavy chain 3)
- IFT81 (intraflagellar transport 81)
- DNALI1 (dynein axonemal light intermediate chain 1)
- DNAH12 (dynein axonemal heavy chain 12)
- LRRC46 (leucine rich repeat containing 46)
- CFAP69 (cilia and flagella associated protein 69)
- MYCBPAP (MYCBP associated protein)
- DNAH7 (dynein axonemal heavy chain 7)
- DNHD1 (dynein heavy chain domain 1)
- FSIP2 (fibrous sheath interacting protein 2)
- GK2 (glycerol kinase 2)
- CFAP44 (cilia and flagella associated protein 44)
- NSUN7 (NOP2/Sun RNA methyltransferase family member 7)
- CFAP20 (cilia and flagella associated protein 20)
- CCDC38 (coiled-coil domain containing 38)
- TTLL1 (TTL family tubulin polyglutamylase complex subunit L1)
- VDAC3 (voltage dependent anion channel 3)
- CFAP206 (cilia and flagella associated protein 206)
- ARMC12 (armadillo repeat containing 12)
- CCDC146 (coiled-coil domain containing 146)
- BBS2 (Bardet-Biedl syndrome 2)
- YIF1B (Yip1 interacting factor homolog B, membrane trafficking protein)
- SPEF2 (sperm flagellar and cilia associated 2)
- CCDC181 (coiled-coil domain containing 181)
- MNS1 (meiosis specific nuclear structural 1)
- CFAP53 (cilia and flagella associated protein 53)
- CEP131 (centrosomal protein 131)
- TTC12 (tetratricopeptide repeat domain 12)
